microRNA set: SMCO2
Species: Homo sapiens
Database: miEAA, NPInter mature

microRNAs (3):
- hsa-miR-29a-5p
- hsa-miR-29b-2-5p
- hsa-miR-379-3p
